FOXD1 (Homo sapiens): relations recorded in curated interaction databases

FOXD1 interacts with ATF2 (BIND) [PMID 15546613]; CDC6 (BIND) [PMID 16109380]; CSNK2A1 (BIND) [PMID 15893730]; CSNK2B (BIND) [PMID 15893730]; CTDP1 (BIND) [PMID 15893730]; DR1 (BIND) [PMID 15893730]; DRAP1 (BIND) [PMID 15893730]; E2F1 (BIND) [PMID 15706352]; E2F2 (BIND) [PMID 15706352]; E2F3 (BIND) [PMID 15706352]; E2F4 (BIND) [PMID 11799067, 15525513, 15706352, 15782160]; ERCC3 (BIND) [PMID 15893730]; FOXD3 (BioGRID) [PMID 25609649]; FOXD4 (BioGRID) [PMID 25609649]; FOXM1 (BIND) [PMID 15654331]; GTF2F1 (BIND) [PMID 15893730]; JUN (BIND) [PMID 15546613]; KDM5A (BIND) [PMID 15949438]; MCM5 (BIND) [PMID 16109380]; MED23 (BIND) [PMID 15893730]; MYC (BIND) [PMID 15944709]; ORC1 (BIND) [PMID 16109380]; ORC2 (BIND) [PMID 16109380]; ORC4 (BIND) [PMID 16109380]; POLR2A (BIND) [PMID 15899964].
FOXD1 interacts with POLR2D (BIND) [PMID 15893730]; RB1 (BIND) [PMID 15949438]; RBL2 (BIND) [PMID 15525513, 15949438]; RHOBTB1 (BIND) [PMID 15949438]; STAT5A (BIND) [PMID 15735688]; SUB1 (BIND) [PMID 15893730]; TAF1 (BIND) [PMID 15899964]; TBP (BIND) [PMID 15893730]; TNIP2 (BioGRID) [PMID 27609421]; USP21 (BioGRID) [PMID 35974001].